Childhood Epithelioid Sarcoma
Homo sapiens, Harmonizome dataset DisGeNET Gene-Disease Associations

Link: https://www.disgenet.org/browser/0/1/0/C0279989
Set type: disease
Association: gene-disease associations curated from genetic association studies
Measurement: genetic association by data aggregation from genome-wide association and other genetic association studies

Genes (29):
ALDH1A1, PTEN, GLI1, IL2, CD99, CAPZB, ERG, CIC, MMP2, REN, MIB1, MKI67, CCND1, SMARCA1, EGFR, FAS, HDAC9, EZH2, FOSB, CD109, HMGA2, CD34, FXYD5, FASLG, VIM,
NT5E, SMARCB1, TP53, EWSR1
